# medium chain acyl-CoA dehydrogenase deficiency

Organism: Rattus norvegicus
Source: Rat Genome Database disease ontology annotations
Evidence codes: ISO sequence orthology; ISS sequence or structural similarity

A lipid metabolism disorder that is characterized by a deficiency of the enzyme medium chain acyl-CoA dehydrogenase that results in the inability to convert medium chain fatty acids to energy, particularly during fasting.

Genes annotated directly (1):
- Acadm (acyl-CoA dehydrogenase medium chain): ISO from CTD; ISO from OMIM; ISO from ClinVar PMID:10767181; 1 more

Identifier: DOID:0080153
Synonyms: ACADMD; ACADM deficiency; Carnitine Deficiency Secondary To Medium-Chain Acyl-Coa Dehydrogenase Deficiency; deficiency of medium-chain acyl-coa dehydrogenase; MCAD; MCAD deficiency
Parent terms: is a lipid metabolism disorder
